Gene list: E-box binding
Species: Homo sapiens
Database: Harmonizome dataset GO Molecular Function Annotations 2025
Description: Interacting selectively and non-covalently with an E-box, a DNA motif with the consensus sequence CANNTG that is found in the promoters of a wide array of genes expressed in neurons, muscle and other tissues. (Gene Ontology, GO_0070888)
Link: http://amigo.geneontology.org/amigo/term/GO:0070888
Set type: molecular function
Association: gene-molecular function associations from curated gene annotations
Measurement: association by literature curation

Genes (52):
- AHR (aryl hydrocarbon receptor)
- ASCL1 (achaete-scute family bHLH transcription factor 1)
- ASCL2 (achaete-scute family bHLH transcription factor 2)
- ATOH1 (atonal bHLH transcription factor 1)
- ATOH7 (atonal bHLH transcription factor 7)
- ATOH8 (atonal bHLH transcription factor 8)
- BHLHA15 (basic helix-loop-helix family member a15)
- BHLHE22 (basic helix-loop-helix family member e22)
- BHLHE23 (basic helix-loop-helix family member e23)
- BHLHE40 (basic helix-loop-helix family member e40)
- BHLHE41 (basic helix-loop-helix family member e41)
- BMAL1 (basic helix-loop-helix ARNT like 1)
- BMAL2 (basic helix-loop-helix ARNT like 2)
- CIART (circadian associated repressor of transcription)
- CLOCK (clock circadian regulator)
- FIGLA (folliculogenesis specific bHLH transcription factor)
- GATA3 (GATA binding protein 3)
- HAND2 (heart and neural crest derivatives expressed 2)
- LOC102724023 (glutamine amidotransferase class 1 domain containing 3B)
- MAX (MYC associated transcriptional regulator X)
- MITF (melanocyte inducing transcription factor)
- MYC (MYC proto-oncogene, bHLH transcription factor)
- MYF5 (myogenic factor 5)
- MYF6 (myogenic factor 6)
- MYOD1 (myogenic differentiation 1)
- MYOG (myogenin)
- NEUROD1 (neuronal differentiation 1)
- NEUROD2 (neuronal differentiation 2)
- NEUROD4 (neuronal differentiation 4)
- NEUROD6 (neuronal differentiation 6)
- NEUROG1 (neurogenin 1)
- NEUROG2 (neurogenin 2)
- NEUROG3 (neurogenin 3)
- OLIG1 (oligodendrocyte transcription factor 1)
- OLIG2 (oligodendrocyte transcription factor 2)
- OLIG3 (oligodendrocyte transcription factor 3)
- PER1 (period circadian regulator 1)
- PPARG (peroxisome proliferator activated receptor gamma)
- PRMT5 (protein arginine methyltransferase 5)
- SCRT2 (scratch family transcriptional repressor 2)
- SCX (scleraxis bHLH transcription factor)
- SNAI1 (snail family transcriptional repressor 1)
- SNAI2 (snail family transcriptional repressor 2)
- SREBF2 (sterol regulatory element binding transcription factor 2)
- TAL1 (TAL bHLH transcription factor 1, erythroid differentiation factor)
- TCF15 (transcription factor 15)
- TCF21 (transcription factor 21)
- TCF7L1 (transcription factor 7 like 1)
- TCF7L2 (transcription factor 7 like 2)
- TFAP4 (transcription factor AP-4)
- TWIST1 (twist family bHLH transcription factor 1)
- ZEB1 (zinc finger E-box binding homeobox 1)
